Organism: Escherichia coli K-12
Source: Gene Ontology annotations
Aspect: molecular function
Evidence codes: IBA biological aspect of ancestor; IDA direct assay; IEA electronic annotation

Genes annotated directly (1):
- murD: enables, IDA PMID:1765076; IEA; IBA

GO term: UDP-N-acetylmuramoylalanine-D-glutamate ligase activity
Catalysis of the reaction: D-glutamate + ATP + UDP-N-acetylmuramoyl-L-alanine = ADP + 2 H+ + phosphate + UDP-N-acetylmuramoyl-L-alanyl-D-glutamate.
Identifier: GO:0008764
Parent terms: is a acid-amino acid ligase activity
